Organism: Mus musculus
Source: TFLink, small- and large-scale evidence

Targets (7):
- Myc (Myc proto-oncogene, bHLH transcription factor)
- Tcf7l2 (transcription factor 7 like 2, T cell specific, HMG box)
- Spp1 (secreted phosphoprotein 1)
- Tcf4 (transcription factor 4)
- Sgpp1 (sphingosine-1-phosphate phosphatase 1)
- Ctnnb1 (catenin beta 1)
- Trp53 (transformation related protein 53)

Transcription factor: Apc (APC, WNT signaling pathway regulator)
